# GTP binding

Organism: Candida parapsilosis CDC317
Source: Gene Ontology annotations
Aspect: molecular function
Evidence codes: IEA electronic annotation

Binding to GTP, guanosine triphosphate.

Genes annotated directly: enables, IEA (64):
- ADE12 (adenylosuccinate synthase)
- ARF2 (Arf family GTPase)
- ARF3 (Arf3p)
- ARL1 (Arf family GTPase)
- ARL3 (Arf family GTPase)
- CAG1 (guanine nucleotide-binding protein subunit alpha)
- CDC10 (septin)
- CDC42 (Rho family GTPase)
- CPAR2_101460 (uncharacterized protein)
- CPAR2_104800 (GTPase)
- CPAR2_106360 (Arf family GTPase)
- CPAR2_110050 (ERMES complex Ca(2+)-binding regulatory GTPase)
- CPAR2_202990 (Rab family GTPase)
- CPAR2_203670 (uncharacterized protein)
- CPAR2_213010 (uncharacterized protein)
- CPAR2_300720 (uncharacterized protein)
- CPAR2_401510 (dynamin-related GTPase)
- CPAR2_401890 (RNA-binding GTPase)
- CPAR2_500770 (uncharacterized protein)
- CPAR2_500780 (uncharacterized protein)
- CPAR2_601340 (putative GTPase)
- CPAR2_703550 (ribosome dissociation factor GTPase)
- CPAR2_801870 (uncharacterized protein)
- CPAR2_804810 (uncharacterized protein)
- CRL1 (Rho family GTPase)
- DNM1 (dynamin-related GTPase)
- EFT2 (elongation factor 2)
- GPA2 (guanine nucleotide-binding protein subunit alpha)
- GSP1 (Ran GTPase)
- GTR1 (Rag GTPase)
- IFM1 (translation initiation factor 2)
- MEF2 (Mef2p)
- MTG1 (putative GTPase)
- MTG2 (putative GTPase)
- NOG1 (putative GTPase)
- NOG2 (putative GTPase)
- RAC1 (Rho family GTPase)
- RAS1 (Ras family GTPase)
- RAS2 (Ras2p)
- RHB1 (putative GTPase)
- RHO1 (Rho family GTPase)
- RHO2 (Rho family GTPase)
- RIA1 (GTPase)
- RSR1 (Ras family GTPase)
- SAR1 (Arf family GTPase)
- SNU114 (U5 snRNP GTPase)
- SRB1 (mannose-1-phosphate guanylyltransferase)
- SRP101 (Signal recognition particle receptor subunit alpha)
- SRP54 (RNA-binding signal recognition particle subunit)
- SUP35 (translation termination factor GTPase eRF3)
- TEM1 (Ras family GTPase)
- TUB1 (alpha-tubulin)
- TUB2 (beta-1 tubulin)
- TUB4 (gamma-tubulin)
- TUF1 (translation elongation factor Tu)
- VPS1 (dynamin-like GTPase)
- VPS21 (Rab family GTPase)
- YBN5 (Obg-like ATPase)
- YPT1 (Rab family GTPase)
- YPT31 (Rab family GTPase)
- YPT52 (Rab family GTPase)
- YPT53 (Rab family GTPase)
- YPT7 (Ypt7p)
- YPT72 (Rab family GTPase)

Identifier: GO:0005525
Parent terms: is a guanyl ribonucleotide binding; is a purine ribonucleoside triphosphate binding; is a anion binding
